Organism: Macaca mulatta
Source: Gene Ontology annotations
Aspect: biological process
Evidence codes: IEA electronic annotation

Genes annotated directly (1):
- IP6K2 (inositol hexakisphosphate kinase 2): involved in, IEA

GO term: cellular response to flavonoid
Any process that results in a change in state or activity of a cell (in terms of movement, secretion, enzyme production, gene expression, etc.) as a result of a flavonoid stimulus.
Identifier: GO:1905396
Parent terms: is a cellular response to oxygen-containing compound; is a response to flavonoid
